Organism: Homo sapiens
Source: miEAA, miRPathDB GO Biological process mature

microRNAs (3):
- hsa-miR-6894-3p
- hsa-miR-4763-5p
- hsa-miR-106a-5p

microRNA set: positive regulation of eosinophil degranulation
